Organism: Danio rerio
Source: FishEnrichr library Phenotype GeneRIF Predicted zscore
Set type: genes predicted for the term from their co-expression with genes already linked to it

Genes (75):
abrab, aicda, anos1b, aqp3a, avpr1ab, bmb, calcrla, casp8, cc2d2a, ccl25b, cert1a, cfl1l, clcn2b, cldnb, crispld2, cxcl18b, cyp1c1, cyp21a2, dlx3b, dnaaf11, dnmt1, egfra, emx3, enpp2, fadd,
fosab, foxc1b, foxq1a, foxq1b, gbp4, gdnfa, grhl1, grk5, hmgcs1, hsp70.3, hsp90aa1.2, ifng1r, itga6b, itgb3a, jag1b, jdp2b, jupa, kcnip3b, klf4, lmx1bb, loxa, lum, med10, mmp2, msi2b,
mtf1, mul2, ndr2, notum2, nr5a1a, ntn5, p4ha2, pappa2, pkp2, ptges, reep6, runx2b, rxfp1, slc26a2, spint1a, spry4, st14a, stat6, tfap2c, tfpi2, tgfb1a, tp63, twist3, vegfaa, znf148

Gene list: regulation of pronephric nephron tubule development
